GO term: mRNA transport
Species: Danio rerio
Database: Gene Ontology annotations
Description: The directed movement of mRNA, messenger ribonucleic acid, into, out of or within a cell, or between cells, by means of some agent such as a transporter or pore.
Identifier: GO:0051028
Parent terms: is a RNA transport
Child terms with annotated genes: mRNA export from nucleus (29)
Aspect: biological process
Evidence codes: IBA biological aspect of ancestor; IDA direct assay; IEA electronic annotation; IGI genetic interaction; IMP mutant phenotype

Genes annotated directly (7):
- fxr1 (FMR1 autosomal homolog 1): involved in, IBA
- irag2 (inositol 1,4,5-triphosphate receptor associated 2): involved in, IMP PMID:22542100
- nutf2 (nuclear transport factor 2): involved in, IEA
- nxf1a (nuclear RNA export factor 1a): involved in, IEA
- nxf1b (nuclear RNA export factor 1b): acts upstream of or within, IDA PMID:25605961; IGI with nxt2 PMID:25605961 | involved in, IEA
- nxt2 (nuclear transport factor 2-like export factor 2): acts upstream of or within, IGI with nxf1b PMID:25605961 | involved in, IEA
- slbp (stem-loop histone mRNA binding protein): involved in, IBA

Further genes annotated to more specific terms (26):
ddx39aa, ddx39b, eif4ea, eny2, gle1, iws1, mcm3ap, ncbp2, nup107, nup133, nup214, nup85, nup88, nup93, pcid2, poldip3, ran, si:dkey-17o15.2, thoc1, thoc2, thoc5, thoc6, thoc7, tpra, tprb,
zc3h11a
